# Scleroderma

Organism: Homo sapiens
Source: Human Phenotype Ontology gene annotations

A chronic autoimmune phenomenon characterized by fibrosis (or hardening) and vascular alterations of the skin.

Genes with this phenotype in their diseases (12):
- WRN (WRN RecQ like helicase): Werner syndrome (OMIM:277700)
- LBR (lamin B receptor): Reynolds Syndrome (OMIM:613471)
- LEMD3 (LEM domain containing 3): Isolated osteopoikilosis (ORPHA:166119, very rare)
- UROD (uroporphyrinogen decarboxylase): familial porphyria cutanea tarda (OMIM:176100)
- PAH (phenylalanine hydroxylase): phenylketonuria (OMIM:261600)
- CLCNKB (chloride voltage-gated channel Kb): Gitelman syndrome (ORPHA:358, very rare)
- IGHG2 (immunoglobulin heavy constant gamma 2 (G2m marker)): Recurrent infections associated with rare immunoglobulin isotypes deficiency (ORPHA:183675, very rare)
- IGKC (immunoglobulin kappa constant): Recurrent infections associated with rare immunoglobulin isotypes deficiency (ORPHA:183675, very rare)
- UROS (uroporphyrinogen III synthase): congenital erythropoietic porphyria (OMIM:263700)
- SLC29A3 (solute carrier family 29 member 3): H syndrome (ORPHA:168569, very frequent)
- SLC12A3 (solute carrier family 12 member 3): Gitelman syndrome (ORPHA:358, very rare)
- LMNA (lamin A/C): restrictive dermopathy 2 (OMIM:619793, 1/2); LMNA-related cardiocutaneous progeria syndrome (ORPHA:363618, very frequent)

Genes in whose patients this phenotype was looked for and not seen (1):
- LMNA : familial partial lipodystrophy, Dunnigan type (OMIM:151660, 0/3)

Identifier: HP:0100324
Synonyms: Progressive systemic scleroderma; Pseudoscleroderma
Parent terms: is a Thickened skin
